# Fetal Development-L2-Heart-Schwann Cells

Organism: Homo sapiens
Source: Enrichr library Azimuth 2023
Set type: marker genes of a cell type
Resource: https://azimuth.hubmapconsortium.org/

Genes (9):
- INSC (INSC spindle orientation adaptor protein)
- CDH19 (cadherin 19)
- BICD1 (BICD cargo adaptor 1)
- ROBO2 (roundabout guidance receptor 2)
- PLP1 (proteolipid protein 1)
- RP11-141M1.3
- XKR4 (XK related 4)
- S100B (S100 calcium binding protein B)
- NPPA (natriuretic peptide A)
